Relations of Homo sapiens H2BC26 in curated interaction databases, through Pathway Commons

H2BC26 interacts with AAR2 (BioGRID) [PMID 28515276]; ACTL6A (BioGRID) [PMID 33961781]; ACTL6B (BioGRID) [PMID 33961781]; ACTR6 (BioGRID) [PMID 33961781]; ADARB1 (BioGRID) [PMID 32433965]; AKT1 (BioGRID) [PMID 36736316]; AKT2 (BioGRID) [PMID 36736316]; ANP32E (BioGRID) [PMID 33961781]; ARHGAP24 (BioGRID) [PMID 36168627]; ARID5B (BioGRID) [PMID 33961781]; BAHD1 (BioGRID) [PMID 33961781]; BMS1 (BioGRID) [PMID 33961781]; BRD2 (HPRD) [PMID 14731392]; BRD4 (BioGRID) [PMID 31239290]; BRD8 (BioGRID) [PMID 33961781]; C16orf87 (BioGRID) [PMID 33961781]; CBL (BioGRID) [PMID 36470425]; CBX5 (BioGRID) [PMID 11336697]; CCDC71 (BioGRID) [PMID 34780483]; CCDC86 (BioGRID) [PMID 33961781]; CDKN2A (BioGRID) [PMID 21846774]; CDYL (BioGRID) [PMID 33961781]; CEBPZ (BioGRID) [PMID 33961781]; CENPA (BioGRID) [PMID 16622419]; CFDP1 (BioGRID) [PMID 33961781].
H2BC26 interacts with CHMP4C (BioGRID) [PMID 31586073]; CIT (BioGRID) [PMID 31586073]; CRAMP1 (BioGRID) [PMID 33961781]; CYLD (BioGRID) [PMID 31762063]; DDRGK1 (BioGRID) [PMID 32807901]; DMAP1 (BioGRID) [PMID 33961781]; EHMT2 (BioGRID) [PMID 33961781]; EP400 (BioGRID) [PMID 33961781]; EPC1 (BioGRID) [PMID 33961781]; EPC2 (BioGRID) [PMID 33961781]; FANCD2 (BioGRID) [PMID 31180492]; GON4L (BioGRID) [PMID 33961781]; H1-0 (BioGRID) [PMID 35271311]; H1-6 (BioGRID) [PMID 33961781]; H2AC11 (BioGRID) [PMID 33961781]; H2AC13 (BioGRID) [PMID 33961781]; H2AC15 (BioGRID) [PMID 33961781]; H2AC16 (BioGRID) [PMID 33961781]; H2AC17 (BioGRID) [PMID 33961781]; H2AC20 (BioGRID) [PMID 33961781]; H2AC21 (BioGRID) [PMID 33961781]; H2AZ1 (BioGRID) [PMID 33961781]; H2BC13 (BioGRID) [PMID 33961781]; H2BC21 (BioGRID) [PMID 35271311]; H3C1 (BioGRID) [PMID 16622419].
H2BC26 interacts with H3C10 (BioGRID) [PMID 16622419]; H3C11 (BioGRID) [PMID 16622419]; H3C12 (BioGRID) [PMID 16622419]; H3C2 (BioGRID) [PMID 16622419]; H3C3 (BioGRID) [PMID 16622419]; H3C4 (BioGRID) [PMID 16622419]; H3C6 (BioGRID) [PMID 16622419]; H3C7 (BioGRID) [PMID 16622419]; H3C8 (BioGRID) [PMID 16622419]; HAUS1 (BioGRID) [PMID 24981860]; HAUS2 (BioGRID) [PMID 24981860]; HAUS3 (BioGRID) [PMID 24981860]; HAUS4 (BioGRID) [PMID 24981860]; HAUS5 (BioGRID) [PMID 24981860]; HAUS6 (BioGRID) [PMID 24981860]; HAUS7 (BioGRID) [PMID 24981860]; HAUS8 (IntAct/BioGRID) [PMID 24981860]; HDAC1 (BioGRID) [PMID 21846774, 33961781]; HDAC2 (BioGRID) [PMID 33961781]; HEXIM1 (BioGRID) [PMID 29845934]; HUWE1 (BioGRID) [PMID 21846774]; ING3 (BioGRID) [PMID 33961781]; IPO9 (BioGRID) [PMID 33961781]; KAT5 (BioGRID) [PMID 33961781]; KIF14 (BioGRID) [PMID 31586073].
H2BC26 interacts with KIF20A (BioGRID) [PMID 31586073]; KRI1 (BioGRID) [PMID 33961781]; LARP7 (BioGRID) [PMID 26725010, 29845934]; LIG3 (BioGRID) [PMID 33961781]; LIN28A (IntAct) [PMID 34816099]; LZTS3 (BioGRID) [PMID 33961781]; MACROH2A1 (BioGRID) [PMID 33961781]; MACROH2A2 (BioGRID) [PMID 33961781]; MAP1B (BioGRID) [PMID 35777956]; MAP4K4 (BioGRID) [PMID 35271311]; MAPT (IntAct) [PMID 35063084]; MBTD1 (BioGRID) [PMID 33961781]; MCM2 (BioGRID) [PMID 25963833, 33961781]; MCM5 (BioGRID) [PMID 25963833]; MDM2 (BioGRID) [PMID 33961781]; MEAF6 (BioGRID) [PMID 33961781]; MED27 (BioGRID) [PMID 35271311]; MEPCE (BioGRID) [PMID 29845934]; MICALL2 (BioGRID) [PMID 36307841]; MIER1 (BioGRID) [PMID 33961781]; MIER3 (BioGRID) [PMID 33961781]; MMS22L (BioGRID) [PMID 33961781]; MPRIP (BioGRID) [PMID 33961781]; NAP1L1 (BioGRID) [PMID 33961781]; NAP1L4 (BioGRID) [PMID 33961781].
H2BC26 interacts with NCK1 (BioGRID) [PMID 35271311]; NECAP1 (BioGRID) [PMID 35271311]; NPAT (BioGRID) [PMID 33961781]; NUMA1 (BioGRID) [PMID 35271311]; PARP1 (BioGRID) [PMID 35271311]; PARP2 (BioGRID) [PMID 33961781]; PIH1D1 (BioGRID) [PMID 28515276]; PINK1 (BioGRID) [PMID 31300519]; PPM1G (BioGRID) [PMID 33961781, 35271311]; PRC1 (BioGRID) [PMID 31586073]; RAD18 (BioGRID) [PMID 31076518]; RAD51B (BIND) [PMID 14595808]; RBM19 (BioGRID) [PMID 33961781]; RBP1 (BioGRID) [PMID 33961781]; RBX1 (BioGRID) [PMID 30349055]; REST (BioGRID) [PMID 27976729]; RNF2 (BioGRID) [PMID 24457600]; RPL5 (BioGRID) [PMID 21846774]; RPS2 (BioGRID) [PMID 33961781]; RPS6KA5 (HPRD) [PMID 15010469]; RRP12 (BioGRID) [PMID 33961781]; RUVBL1 (BioGRID) [PMID 33961781]; SPDL1 (BioGRID) [PMID 30258100]; SPOP (BioGRID) [PMID 32905556]; SRCAP (BioGRID) [PMID 33961781].
H2BC26 interacts with SRSF12 (BioGRID) [PMID 33961781]; SS18L2 (BioGRID) [PMID 33961781]; SSRP1 (BioGRID) [PMID 33961781, 35271311]; SUPT16H (BioGRID) [PMID 33961781]; TEX10 (BioGRID) [PMID 33961781]; TIMELESS (BioGRID) [PMID 33961781]; TIPIN (BioGRID) [PMID 33961781]; TNIP1 (IntAct/BioGRID) [PMID 30561431]; TOMM70 (IntAct) [PMID 36217030]; TONSL (BioGRID) [PMID 33961781]; TRIM41 (BioGRID) [PMID 33961781]; TRIM67 (BioGRID) [PMID 36215168]; TRRAP (BioGRID) [PMID 33961781]; UBE2O (BioGRID) [PMID 33961781]; UFL1 (BioGRID) [PMID 32807901]; USP7 (BioGRID) [PMID 15749019]; VIRMA (BioGRID) [PMID 29507755]; VPS72 (BioGRID) [PMID 33961781]; VRK1 (BioGRID) [PMID 28927264]; XPC (BioGRID) [PMID 33961781]; YEATS4 (BioGRID) [PMID 33961781]; ZNHIT1 (BioGRID) [PMID 33961781].
H2BC26 is in a complex with CALM1 (CORUM) [PMID 16522924]; CALM2 (CORUM) [PMID 16522924]; CALM3 (CORUM) [PMID 16522924]; CALR (CORUM) [PMID 16522924]; DHX30 (CORUM) [PMID 16522924]; EIF3L (CORUM) [PMID 16522924]; H2AX (CORUM) [PMID 16522924]; H2BC14 (CORUM) [PMID 16522924]; H2BC3 (CORUM) [PMID 16522924]; H4C1 (CORUM) [PMID 16522924]; H4C11 (CORUM) [PMID 16522924]; H4C12 (CORUM) [PMID 16522924]; H4C13 (CORUM) [PMID 16522924]; H4C14 (CORUM) [PMID 16522924]; H4C15 (CORUM) [PMID 16522924]; H4C16 (CORUM) [PMID 16522924]; H4C2 (CORUM) [PMID 16522924]; H4C3 (CORUM) [PMID 16522924]; H4C4 (CORUM) [PMID 16522924]; H4C5 (CORUM) [PMID 16522924]; H4C6 (CORUM) [PMID 16522924]; H4C8 (CORUM) [PMID 16522924]; H4C9 (CORUM) [PMID 16522924]; HNRNPR (CORUM) [PMID 16522924]; HSPA5 (CORUM) [PMID 16522924].
H2BC26 is in a complex with NPM1 (CORUM) [PMID 16522924]; PABPC1 (CORUM) [PMID 16522924]; PARP1 (CORUM) [PMID 16522924]; PTCD3 (CORUM) [PMID 16522924]; SSB (CORUM) [PMID 16522924]; SSRP1 (CORUM) [PMID 16522924]; SUPT16H (CORUM) [PMID 16522924]; YBX3 (CORUM) [PMID 16522924].